# PARP9

Organism: Homo sapiens
Source: miEAA, NPInter mature

microRNAs (13):
hsa-miR-124-3p, hsa-miR-1252-5p, hsa-miR-15a-3p, hsa-miR-186-3p, hsa-miR-199b-3p, hsa-miR-2276-3p, hsa-miR-3125, hsa-miR-3133, hsa-miR-493-3p, hsa-miR-506-3p, hsa-miR-577, hsa-miR-579-3p, hsa-miR-641
